# PMC3912696 F1

Organism: Homo sapiens
Source: Enrichr library PFOCR Pathways 2023
Set type: genes read from a pathway figure of a published paper
Resource: https://pfocr.wikipathways.org/

Genes (9):
- IL10 (interleukin 10)
- CXCL10 (C-X-C motif chemokine ligand 10)
- CD4 (CD4 molecule)
- CCL17 (C-C motif chemokine ligand 17)
- TNF (tumor necrosis factor)
- CXCL9 (C-X-C motif chemokine ligand 9)
- IFNG (interferon gamma)
- CCL24 (C-C motif chemokine ligand 24)
- CCL22 (C-C motif chemokine ligand 22)

Study: PMC3912696
